Gene list: Epididymitis
Species: Homo sapiens
Database: Harmonizome dataset DISEASES Text-mining Gene-Disease Association Evidence Scores 2025
Set type: disease
Association: gene-disease associations from automated text-mining of biomedical literature
Measurement: association by text-mining

Genes (157):
SYNJ2BP, CRP, SPAG11B, KLK3, AFP, IL6, IL1B, TNF, IFNG, SEMG1, ACE2, IL10, CD4, AMH, TLR4, TMPRSS2, WFDC11, IL1A, COL28A1, CXCL8, WFDC3, CD8A, PRL, ALB, TLR2,
CRISP1, IL17A, DEFB126, CD68, CCL2, ZAN, CRISP2, DEFB114, PXDNL, PXDN, ZNF32, DEFB121, WFDC13, CALB2, MYD88, SHBG, MAB21L3, GTSF1L, DEFB118, IFNA1, IDO1, LTF, GPT, IL4, WFDC12,
TLR3, SI, DEFB119, PRM1, MGAM, TGFB1, SPAG11A, CCNYL1, LDHC, IFNB1, IL2, LY96, SEC14L1, PRTN3, PRM2, DAZL, TEX11, TLR5, HSPD1, LYPD8, TEX101, ITGAX, HLA-B, WFDC5, SLPI,
ITGAE, GNRH1, DDX4, BSG, AKAP4, GJA1, IRF3, REV1, STAR, PTPRC, TNP2, CST9L, AR, ODF1, IL18, ELSPBP1, CXCL10, DNAH17, SPATS1, ACE, CLDN11, PCDH8, INSL3, KRT5, DEFB1,
IFNAR1, SRY, LYZL6, CEACAM3, CSF2, ERVW-1, CST8, NFKB1, MVB12B, RAB39A, MPPE1, TEKT2, INS, CD209, CEACAM21, CEACAM5, VXN, QRSL1, FSCN3, GAPDH, RNF122, MPO, P2RY14, CREM, IDO2,
MEFV, NDNF, DAZ1, ALPP, CD80, IFNA2, MGARP, LEP, PGLYRP3, DEFB106B, CX3CR1, CES5A, CATSPERD, CD300LB, FOXP3, FCAMR, CD83, LAMP1, AIRE, CABYR, CASP1, IL22, ACTB, CATSPER4, TMPRSS12,
FST, TSSK4, CSF3, MYOG, CDKL1, MOSPD3, KLRC4
